Gene set: KDM5B (part 1 of 4)
Species: Homo sapiens
Database: Harmonizome dataset ENCODE Transcription Factor Targets
Description: lysine (K)-specific demethylase 5B.  (NCBI Entrez Gene Database, 10765)
Link: http://www.ncbi.nlm.nih.gov/gene/10765
Set type: transcription factor
Association: target gene-transcription factor associations by binding of transcription factor near transcription start site of gene
Measurement: transcription factor DNA-binding by ChIP-seq

Genes (10916):
AP4B1 INF2 EHF GRK5 KCTD2 CEP20 NKIRAS2 PIAS4 CFAP299 SCRIB RPGR FOXA1 SHPK DNAH3 PDZD11 KBTBD3 PRLR ADAMTS13 CLYBL F7 FAM163B LHB PLSCR4 METTL26 RPL18A
NDUFS2 DHX15 CRYBA4 CSMD3 CHMP6 HDDC3 SDHB IFI27 F5 LOC648987 C10orf71 DDX19A ITGB5 GTPBP4 HCFC1R1 FAM110C MIX23 RILPL1 RUVBL1 LCNL1 ARHGAP9 PCNA EFHB COBLL1 CSRP2
KIF3B GSN MOSPD1 CXCL2 ASGR1 CCDC77 CTH PPP1R12C RANBP10 CTSO ARHGEF2 ANXA3 ITPR3 APH1B GJA3 AHDC1 PLPP5 LYPLA1 EIF4EBP2 FBXL12 COA8 GSS ABCD4 MIR4678 PCNX4
MIR3123 PER3 RAB22A RNF144A PROM1 PCF11 DEAF1 KCNQ1 PRMT3 ACBD3 HTR3E PCDH17 COL24A1 PKLR HAUS8 AMT FHIP1B NR4A3 PDIA6 GTPBP8 B3GAT3 CAVIN1 SIRAL2 FLJ45079 C17orf58
SEC23IP RBBP8NL FBLN5 DNAI7 PCK1 PLD2 CLPP FZR1 IL4R LMBRD1 NUDT4B TENT5B CAPN5 HERC5 PCP4 RAI2 CAV1 FER PSMD6 B3GNT8 EFNA4 CLDN11 LRG1 E2F1 RTN4
ERCC6L ADGRB3 NDUFS6 LRFN2 RPL23 PLA2G6 CBX8 ASMT CLDN23 MIR26A2 NRF1 PEAR1 NUSAP1 B4GALT5 DERA CDH24 PI16 ABCA11P LOC100288069 BTN2A3P C20orf203 GNL3L DGAT2L6 NGFR MYBPHL
GPM6B IL18RAP LSR PPP1R9B ADARB1 SENP2 OIP5 CACUL1 CTTNBP2NL REM2 PTPN11 CHMP1B G0S2 ALDH5A1 ASB7 ARHGAP19-SLIT1 SET LGALSL MIR3936HG DNAJC14 E2F5 KCTD10 FRAT1 RALGAPA2 MRPL14
C1QL4 CDKAL1 GMNN ALX4 ACAA1 MIR656 MX2 PPIF APOE MIR1227 CHCT1 SNU13 MCM8 BTBD8 LOC646268 ITGA5 CLEC11A DUSP7 GAMT PANK3 CDH23 CCN3 LLGL2 ADAMTSL5 GPR21
FIMP1 CCT6B MLH3 DCAF6 GABPB1 SCUBE1 LCK PAX8 ITFG1 CHRND C1QC MPP2 HOXB2 ADRA2C RAP1GAP2 LOC100130357 SEPTIN7 SAFB ARID2 LDLRAP1 RAB4B NDUFAF7 DAD1 PLEKHG3 DIPK1A
CATSPER1 CNTNAP2 EIF1B EPB41L5 PCBD1 ANKIB1 LOC729966 CTAG2 LOC389765 RGS9 LYSMD3 GPR27 JAZF1-AS1 LOC253044 CMKLR1 ATP10D RAVER2 GPATCH1 HMMR EFEMP1 PURA ORC5 KLHL23 PRPSAP2 REV3L
KLHDC8B MFSD12 DPYD CCT6A PPIEL LRRK1 NUPR1 PDCD2L HS3ST1 ANKRD35 EPAS1 LOC100134368 LEMD3 PPP3R2 OPCML NEIL1 HMGCR RAB11FIP5 MIR3176 NUTF2 ERMN FCN2 ISG20 NONO COMMD7
CCL27 EME2 F10 ASPSCR1 SFT2D3 MIGA2 QKI MSS51 RDH11 PMS2P5 CCZ1B PCBP1-AS1 ANTKMT KCTD1 FMN1 ADAMTS1 GYPA CISD2 RPRML ELF4 GOLIM4 NOB1 B9D2 PPAN APOL4
PARP14 PDCL OTUD3 CTCF OARD1 APTX GABRA3 PDCL3 B2M MYO9B LOC100506746 CARD19 GARIN1B EPB41L2 EEA1 OR10K1 PNPLA6 DEK IKBKE ANKDD1A ATF6 DNLZ RNF141 MIGA1 DSN1
CCKAR MED31 CLIC2 RFC4 OR1L1 BCL2L14 NEK3 PGGHG AZIN2 CCDC142 SAAL1 RECQL5 FIRRM FH CLIP2 TRMO MTX2 FNBP1 PSME2 HOMER1 HPSE PDCL2 PHB1 CSPG5 BRD1
NCOR1 PLCB3 GUSBP4 HMGN2 LIPH CHRNB1 API5 CIAO2A MIR365B C4orf46 NCK2 LOC100129534 FPGT DNASE1L3 NRXN1 LRRC25 MIR145 NKD2 IPCEF1 ITGA7 BPHL MIR4781 PKHD1L1 ATF2 CD44
LOC100272217 RSPO2 BCDIN3D RAPSN SLC16A8 KRT86 MTMR9LP ING2 FIP1L1 RNF213 ATOH7 MIR4740 MIR96 LOC100507557 MRPS14 CPOX PARN CASP7 APOC1 CACNA1G HAUS4 RBM4 PHPT1 LOC100652768 MIR4285
DLK2 DBP MORC3 GYPE CCDC127 LINC02716 ENAH CDR2 PCOTH DOCK8 SHLD2 PCDH10 LOC642852 IFT172 MIEN1 S100Z MIR4653 QARS IPMK ANKS3 LGALS12 MTTP C1orf198 MRPL41 NKD1
YWHAH-AS1 HSD17B11 CLPB LRRC10 ADAMTS3 ACSS3 REPS2 CNFN HSD17B14 MIR1914 SLC16A12 CBX6 MAGEC2 IL34 MISO1 LRRC37BP1 MEX3D CRABP2 ERAP2 AMIGO3 LTK PRADC1 ANGEL1 CEP70 RASGRP2
ANKRD28 BDKRB1 OR2T1 CCDC57 ODAD3 AFAP1 AGBL3 KDM5B C1QTNF4 MIR655 AMN1 ATP6V1F CCDC171 KCMF1 LOC148413 PEX14 APMAP MAK16 CARD14 SH3GL1 NKAPD1 KCNG1 RPL10L ADCY4 MED28
SIDT2 PTGER2 NFKBIZ MED25 CDC42EP2 PSMD1 TMEM268 ANKRD18DP AK7 DXO LOC728024 LOC100130992 SNHG28 NR1D2 EOLA2 MAP1LC3A RPS12 DIP2A AP1B1 B4GALT4 FLCN C15orf40 DCHS2 CHI3L2 MRPL4
KRTAP6-1 GLIS2 GOPC BRIX1 DGLUCY RBSN HSPA14 NT5C1A RABEPK ETFDH CASC3 RUMY4 KATNIP ARL13B MIR1224 OTUB1 CMTR2 PPP4R1 ITGA9 FNBP1L CHERP DCAF17 ITIH3 MSTO2P SERF2
ARHGEF12 SLC16A5 SLC16A10 PNMT C18orf32 MOCOS BIK LOC339975 CCNL2 MTF2 NT5C CLTB PRPF18 CSAD HPCAL4 LOC100130950 GLUD1 PPAT BAX MDC1 MIR3960 EN1 ACAD11 LGALS3 NUDT15
POLR1D NATD1 BARX1 PRIM2 ALDOA PGM2L1 MRPS23 GPATCH11 ACAP2 GPT2 NAGPA DGKG B4GALNT3 RBBP8 LOC100271832 MIR549A RDH16 MIR4456 PLIN5 MIR134 CASQ2 MRPL45 SH3GLB2 CDC37L1 LY75-CD302
GPRC5A SCN1B SAMD8 CAPZB BICRA CCNT1 CTRB1 NDUFB9 ADGRL1 LOC401463 FMC1 ADAMTS14 PIGV PSMB6 ANAPC2 CPSF7 LINC03040 MCM3AP-AS1 RPL7 C18ORF21 OR51I1 ACTR6 MED12L CGNL1 ADGRG3
ERRFI1 CT55 MASTL FKBP2 DUSP4 FKBP4 CRYBA1 CHD2 DRD1 POM121C PNISR EGFLAM DLG3 CARF SF3B2 HUWE1 IP6K1 NUP153 MIR564 FURIN RNF139 MARVELD1 BORCS6 BEST1 BSN-DT
METAP1D MIR323A ERCC1 SVBP RYR1 RGS5 CDC42EP3 ARHGEF1 ADISSP PRKAB1 IL10RB DRC3 BAGE5 POLR2K DCTN3 MIR1208 APBA3 MCF2L CBX3P2 MGLL NPY2R LRRC28 MGC72080 ABCA5 LAMTOR3
CXCR6 LOC646903 SC5D NTF4 ERCC2 RNF4 IDH1 KCNH3 MIR770 FAN1 KPNA4 CCNG2 GABRD PDZD7 PPP1R16B CD248 IL17D EZR COX6A1 CHD7 PLAGL1 PLAG1 ABCB7 DDX42 RAB7A
ANTXR2 SEC14L5 CD2AP FAM234B LOC100506844 RORB DCPS LOC100507250 ASAH1 PRIM1 LOC285629 RAB33B KRTAP10-12 FLT4 RMST HOXB7 PHETA1 ANKRD20A11P HSPA2 MCCC2 ITSN2 MIR4645 IL6ST N4BP3 BFAR
PAQR6 PRKCD HSD17B4 SHISA7 CLDN9 EPS8 ANO5 MSL3B RARRES2 LRP4 PLPBP ALPK1 LOC344967 CHGA PIP5K1A PLEKHF1 PPIG LCN10 POLR3F RAB24 DCAF16 LIMS1 COMTD1 GTF2IRD2B MIR337
PPM1G CCDC88B FAM181A-AS1 ACHE RFC5 RND2 SAT2 PSTK MIS12 BAIAP2L1 H2AC6 SERTAD3 BARD1 MRPL49 IZUMO4 PNO1 NPHP4 GATAD1 RGP1 C1orf21 HS6ST1 CTSD RLBP1 INTS6 NMT1
STPG3 DNMT3A DRC10 SBF1 ATP13A1 EXOC3L1 FOXK1 METTL21A DLL1 APOO DMPK DEXI FANCM DNAJB13 BMERB1 SETBP1 HAUS2 COMMD8 ADGRE5 CPA2 BCL6B EIF1AX PWWP2A PEX7 LINC00475
SACM1L ATF1 PRPS2 B3GAT2 SCARNA22 LOC389247 CNBD2 NDC80 DKKL1 FGF19 GDE1 MIOX RBIS RALYL CCN2 CD99P1 LIN28A SERPINF1 KRABD1 JPH4 GEN1 CYP2U1 HSPH1 ABHD10 GTF2I
PRDM14 GPATCH4 FHOD3 MCHR2 PI4K2B SIX1 NBEA GXYLT2 PPA2 MIR1225 PPP1R27 CUX1 GRIA4 GNRH2 CCL24 DDX47 PRNP COQ8B CASKIN2 EXOSC1 PPP3R1 AFMID MCF2L-AS1 BTBD6 RET
AHSA2P RASA1 MIR4784 NTMT1 OSBP MIR193A OTULIN BST1 ITCH LOC653653 GEMIN4 LOC100505666 POLB MIR433 IL13RA1 BEX4 NPAS3 RRN3 ATG4C PNRC1 NOP9 CHCHD3 PEX2 MESD ECHS1
CLSPN MYEOV RALY LAT NUDT17 MED19 KIF19 KIF18B HBA1 ANKRD40 ENOSF1 KCNQ2 PHLDA3 PEAK3 LUZP4 S100PBP H2BC1 NAA25 RCN3 LRAT CAPN12 MKNK1 CCNE2 PC EFCAB7
PSPC1 PLAC1 C8orf58 DENND2A JOSD1 MTBP MOCS1 CAHM LOC285626 MAGI2-AS3 RB1CC1 PMS2 GLB1 DHX9 DOP1B BNIP5 AGBL4 GID8 S100A6 MKKS ANGPTL4 RRM2B FAM221B CASTOR1 GPC6
WASHC2A NCEH1 HARS1 MAL2 KDM5A KAT6B RELT SEC61B NENF ACTN1 MTCH1 SLC61A1 SCARB1 ABCG5 GINS1 PTCH2 CYP46A1 COX19 CCDC184 ATP6V1E2 KCNA7 HSCB AIDA PIM3 BABAM1
OPN3 MARS2 ARRDC1 NAA35 IGF1 FAM43B DTWD1 MYSM1 IFTAP LRSAM1 H3C10 LINC02875 IL4I1 RINT1 RBM48 GOSR2 FUCA2 GULP1 AKR1B15 DAND5 MIR3150A ATP9B MAP6 RPS10-NUDT3 LPAR5
CCDC50 SARAF CES3 IL27RA IPO4 OLFML3 HRC CFAP20DC KCNMB4 RNF8 GTF2IRD1 MIR200A DYRK1B MIR34A PLIN3 SLC16A11 LRP1 AP1S2 MIR93 APPBP2 PANK2 PPP2CA KCNH4 EXOC7 GPR107
ACVR1C MAGEA1 PICK1 MPG HSPA12B GABARAPL3 GGA1 H3C11 FCRLA GCAT PUM1 ERCC6L2-AS1 HES4 DERL3 AP4M1 HP1BP3 TIMM29 NOP53 RPL23AP7 CENPC LRATD2 NAGA EPS8L2 INO80 MSL3
MIR124-1 LOC100507373 BDP1 BOP1 PTPN22 GCSH KIF26B SDCBP MAPDA ORM1 C1orf50 GLTPD2 MX1 CEP72 HMGB2 DOCK8-AS1 HPD GARRE1 FBXO25 CMTM2 POU4F3 NDRG2 AGRN SLC16A4 MIR3665
COL21A1 GPRASP1 ARRDC3 H3C6 MIR193B PRPF39 RPL26 MPHOSPH8 PRR23C ALG8 RBM43 BET1 GINS4 GRSF1 MIR7-3HG GMPPA GPAM PIGN OTUD4 FNTA NCOA2 FGF4 CPXM1 LOC642236 DGKQ
ACYP2 C8orf33 ECE1 RANBP2 MRPL32 DHX36 PRCC NSUN2 MIR758 MAP3K10 CPNE1 CUL5 CCNB3 PSMB1 MIR4667 CFAP69 FGF9 CEBPA MIR4472-1 BOD1 MIR92B NOS1AP EIF3H LHX2 GPER1
ASL DPY19L3 FLT3 RAB39A RAD9B MIR409 SH3BGRL F3 RSPH6A PTCD1 BTG2 ELL3 NEK10 ORC3 LOC100507634 NT5DC3 PPP6R2 ME3 DCDC2B ENSA HOTAIR ARL6 PSEN2 CHCHD1 PLD6
MRPL13 SIGLEC15 FUBP1 LEPROT MIR516B1 ATG16L1 RHCG GDF11 MRM2 NFATC2 LOC100507194 GRIN1 DBN1 RPS24 BRWD1-AS1 SERTAD4 APOBEC3C GLP1R KYAT1 DMTF1 CASP3 GPR25 KGD4 CD79A PGM1
OXSR1 DLG1 RXFP4 F2RL1 CENPT SLIRP-OT1 NACC2 ARL6IP5 COPG2 SIRT3 COL27A1 MIR3659 MIR23AHG ARVCF DDX21 CAMK2D MIR570 BAD MYOG ALG5 AVPR2 LOC730102 NR4A1 RBM12B-AS1 CPLX3
DNASE1L1 NOD1 GALNT16 SENP5 MED23 GRB10 DDAH1 MATN4 PTAR1 FGF13 CTU1 MZT1 COQ3 MIR135A1 PMS2P3 AP1S3 KNOP1 S100B PAM16 PRR14L PLEKHG2 FABP5 AMHR2 KDELR2 EIF4A2
ATP5MC1 ETF1 NEMF MIR487A RBM41 PSMB5 KLHDC3 BLOC1S2 GALM MTM1 PARP8 GEMIN2 MIR126 LRP6 PWWP3B MPO NGLY1 MSANTD2 APOC4 DFFB NCAPD2 CCDC93 ASCC2 ATOX1 FMNL2
PDSS1 C16orf89 MARCHF6 SEPHS2 SEPTIN12 ID1 LOC728752 SIL1 RNU4ATAC PAXIP1 AGBL2 EPCIP RPP40 FOXN4 GDF1 HACD4 MIR1909 MGST1 CTTN DAP3 COL6A2 FBXW2 CFAP58 PLEKHG4 INO80C
GZMH LRRC8E NEGR1 JAG1 PXMP2 OSGIN2 HAUS1 NCKAP5L PDE6D GRK1 BOK-AS1 MIR3134 PPEF2 PRPF40B OR52A1 EPS15 BRAP PGRMC2 RHBDD2 RECQL FNDC11 MIR3185 DOC2GP SFXN2 GRHL2
POLL ANP32A-IT1 MIR4434 ATXN2L INPP5B EFCAB12 EPHX1 MYLIP ADAM3A PDE3A NOBOX CMPK2 HDAC6 PRMT1 LOC283332 ATG10 MXRA7 PAXBP1 CCP110 CEP295 GFI1B NCOA4 TENT5A CTDSP2 ACAA2
PKD2 MRRF MRPL11 MIR451B ESPNP ABCC10 SIGLEC1 PLAGL2 CYRIA RGR ANKRD13D PTCRA PIP5KL1 KCNH8 RORC ATP6V1C1 HR SGPL1 LPXN CEP128 INSL6 DYNC2LI1 CCNC CSTB DBX2
DNAJC25-GNG10 MST1P2 CC2D2B PITPNA LRRIQ1 FXN CD7 CAMKK2 PTGDR2 CRB1 MIR940 PPFIBP1 MARCHF2 ANXA7 GRM2 LOC284837 KDM4D CARD6 ARL3 KCTD5 MMP11 CABP4 RPL8 ANKRD44 RNF138
PUDP C3orf52 ERMP1 NEK11 BRINP1 DUSP11 GNG12 COX20 CHEK2 BACC1 CST6 KDM5C NT5C3B ATL1 GFAP LINC00173 SF3B1 MICAL3 GALR1 CHRDL2 LOC374443 PRICKLE1 CD4 PCCB EDIL3
NSUN4 FOXH1 AIMP1 MYZAP ADSS2 ATPSCKMT GPX8 OS9 ERGIC3 ART1 HACD1 SCAND2P KIRREL2 DACH2 COQ10A CSNK2A2 ISM2 MBD5 MKX ICAM5 CD33 CD52 KAT7 DBNL ARHGAP5-AS1
PJVK MIR194-2 ANKS1A LOC283335 MR1 GCKR RAD52 PSMD11 LRRC36 PKIB FOXB1 OGFOD3 GIN1 FABP6 SAC3D1 HSPB6 PBRM1 CCDC8 EEF1AKMT3 MIR3187 GLT8D1 DCAF11 EVL NUBP1 KCNJ15
BID RAPGEF1 FZD2 GOLT1B GLB1L2 NR1D1 ATP5PO ADM MTFR1 KHDC4 HVCN1 RPS4Y1 LOC730101 DDX54 SIGLEC9 JADE3 ITGB8 PPIB GLI2 RUBCN CACNA2D4 MIRLET7A1 OSTCP1 COL6A4P1 IRAK1
PKN1 ROPN1L DDX60 FICD QRFP PEX26 MICAL2 GRWD1 PAICS AKR1D1 PRECSIT HEXD CRISPLD2 GMFG SLC60A2 MS4A13 ITPKC ODAPH ALX1 MAP3K21 EXPH5 MND1 SCML2 CHLSN RNF217-AS1
GTF3C2 PDIK1L HMHB1 DCLRE1B RNF130 DYRK1A AFDN-DT CTNNA1 NR1H2 RIGI ELMO3 RPP14 ELANE IRAK1BP1 NMRAL2P ANKRD46 H2BC18 OR2B11 MIR9-3 CRIM1 CLIC4 MORC4 RAB23 GRID1 CXorf58
ATP6V1G1 DOC2A CD9 PPP1R13L PVALB AHNAK FTH1 GXYLT1 MIR431 PHOSPHO2 MAT2B FBLL1 MPV17 CDADC1 PGK2 LHFPL4 DDN EIF2B1 BAK1 SETD2 LOC643441 CPQ PIAS2 L3MBTL2 HEG1
MIR764 ASMTL-AS1 PRPS1 PDLIM5 EDEM2 FREM2 C14orf39 LOC100507156 CSF1 BBS5 ACY1 H4C16 PLEKHA6 PODNL1 ARHGAP12 LTB4R2 QSOX2 LRPAP1 PFDN2 RYBP NSUN5 GBA1LP IFT46 GLT8D2 PRKD1
PMEL CDIP1 C21orf91 ILF3 GP6 VPS50 NCOA7 SIAH2 NAIF1 CSNK1A1L HMGN3 PPP1R3D H2AC2P MIR210HG MRPS7 AQP6 LOC145783 MRPL38 MPHOSPH9 HEBP1 COMMD1 ANGPTL2 NFKBIB MCOLN1 MIR1281
ELP5 CLIP1 CFAP77 AAGAB EMSY COTL1 RGCC HEY2 CMTM7 ARFIP1 RPL14 LOC100131691 ATP2C2 MIR326 H1-2 PTPN7 RTKN DHRS4L1 MCC AMD1 MIR3152 MVB12A GNA11 RWDD2B ANKRA2
FAHD2A LOC154761 PSRC1 MDM4 OSR2 SEPTIN3 CILP APEX1 CFAP410 MAF CTF1 EEF1A1 RAD51D RHNO1 GDAP2 H3-3A PKNOX1 LOC400958 EVI5L ARR3 MINDY4 CPSF1 RPL13A LOC644145 GATAD2B
LOC100131655 MIR185 EFNA1 LOC100270746 POLR2H DHX29 PET117 LRRC27 MAP3K14 SAMD10 MRPS18C SARS2 CFAP298 HPS4 PIGP FBXW12 NME1 EIF2A PDK1 RFXANK SIGIRR COX5B MTOR AKAP12 PLGRKT
H4C13 ELAPOR1 ATP1B2 GEMIN7 BSCL2 CCDC185 GAD2 CDK2 RAB30 SGTB CDC42EP4 MED10 DKK4 ASB2 PTX3 MAPKAPK3 NRSN2 DEFB119 DUSP15 LARP7 MIRLET7BHG PCSK5 RFWD3 PNKP PTGER1
HAPLN1 ARGLU1 OSBPL5 PTH2R MYBPH NT5DC1 MIR4772 PIGT PDXDC2P-NPIPB14P IRX1 PRM2 HTATSF1 HHIPL1 MIR663A DISC1 CCNQ MIR4721 PIK3AP1 AIFM3 CLDN18 RESF1 CLUL1 LYAR CPNE9 CALR3
DPY19L1 PTPRU HCN2 KLHL3 ARHGAP10 ARHGAP27 ADH1B PJA1 AHSG PPTC7 H2AC16 MIR23B MIR138-2 SETDB2 NIPAL3 ADRM1 ATP5MC2 GPC2 GCDH MAPKBP1 PAX7 MTCL1 ATAD2 ADGRA2 LCN8
GREM1 PALM3 MIR1976 GALT RAB11FIP3 KIAA0930 SDHD CNTN1 CREB3L2 PLEKHO1 MIR598 MXD4 GABRA2 KCNK7 CGB7 MIR4659A S100A10 PCOLCE PIH1D1 PTCD2 RPL23AP53 OVOL1 MTA1 RAB27A OPN1SW
GNAS SLC66A2 KIF3C PPP2R3B ATXN2 DPH7 FAM43A R3HDM4 PTK6 CEP76 RPA1 SBDS RIPOR3 ACSF2 AOX1 MOB1A SLAMF8 RGS12 DNAJC21 CCDC38 ENG ACAT1 OR2AG2 LOC652276 MAFF
OR6V1 SIRT1 BAIAP2 CELSR3 CRLF1 RAD51L3-RFFL NIT1 AGGF1 IDH3B ARHGAP36 OPTN IDS FAM50A RIC1 FCGR3B PCYT1B CDCA5 EPB41L4A GINM1 EIF4G3 PAXBP1-AS1 LINC00293 CRYBG1 ADAMTS12 DDX41
HACE1 COQ10B EHD4 ITGA2B CD247 OXR1 RPL36A MIR4725 RPRD1A NAGK RSPH1 GNG10 BDKRB2 GPR68 ABHD18 PPA1 RUMY2 SFXN1 CCT5 NDUFA9 POLG C9orf43 MDM2 GPR183 ITPKA
FBLIM1 CDC73 MEX3B MIR4276 CCNI CXCR3 NDUFB1 CDK7 PLA2G2A MTERF1 MCCC1 ATP6V1H GOT1L1 SHBG RBX1 CHST1 HSD17B7 MIR638 MIR4674 CYTOR PRKCSH BDH1 CUL9 SCUBE2 MARK1
CUL3 FLJ45513 MFAP2 PRSS46P FHIP2B RNF40 CLASP2 FRYL GUK1 GGT7 MIR4759 MIMS2 PNPLA3 CGB2 C9 KNTC1 LOC285889 PRUNE1 GABRB3 NDUFA12 DROSHA RNF182 FBXO41 MIR4484 MYO5A
FGF22 LOC440434 DNAJC30 LBH SCGB2A2 RGMB FRK BORCS7 NTAN1 HBD SEPTIN10 DZIP1L ACAT2 MLLT10P1 HDAC8 CLHC1 FAM174A BDNF ACBD6 MOXD1 FGF14-IT1 NFATC2IP PRSS22 C4orf33 OFD1
PDGFA NFIL3 MYO15B ADCY1 POT1 CSDE1 IGFBP7 PGD RAD51 ITGB3 FRAS1 SAP25 MAN2A1 MPND HBM CTHRC1 COPS9 MKS1 ATP7A KIF20A EARS2 FAM86C1P GTPBP1 GNB5 RPP25L
PALM2AKAP2 FGFBP3 FXYD7 RPN2 MTMR3 NARF ATP6V0CP3 LPIN1 POLR3B CEP170 HACD3 GNG3 RBL2 FBXO5 DRAXIN LOC100129027 EXOC1 ANGPT2 ATXN7 FAM76A MAP4K1 YJU2 KCNG3 PLAT AP4S1
FAXC MESTIT1 DFFA CNOT6 MZF1 CDC40 CLSTN3 SCN1A LURAP1L MTNAP1 ARID5B ORM2 MT1IP MIR9-2 EDC3 MAP4 FOXP1 ARIH2OS RTN4RL2 DDX39A CSTF2T OCIAD2 PTGES ISOC1 QPCTL
CHRM4 DCSTAMP MBOAT1 MIR33B ANKRD52 PDXP ARL14EP EIF2AK2 MIR215 MIR596 HTR7 INTS1 PDHA2 RAB15 MPST CXorf38 DDX56 SCD BRICD5 NUDC PIGX GASK1A FAM32A MRPL1 RPL17
LBP OAF CD99L2 MIA2 JPH2 ALKBH5 PRPF40A FAM3C CALCA CRBN LOC643406 IFIT3 DCTPP1 DDI2 MON1B RAD21L1 PAFAH1B1 CFAP73 MEIS3 CFAP45 ENGASE IGF2-AS B4GALNT4 COX7B BTG3
GEMIN6 ADORA2B RNF19B NMBR DSCR10 PPIC SF3A3 GGCX SEC31A DYNC1I2 LOC100507564 ACVR1B ARL16 RC3H1 MTA2 GABPB1-IT1 COG8 DNTTIP2 DCAF5 MIR7-3 HOXC12 H4C3 ARX COL12A1 HDGFL2
CRYBB3 PTPN4 RPIA PSMA3 ENTPD2 IK SDHAF3 FA2H AFG3L2 LOC644961 HNRNPA2B1 DENND11 ORC2 PYGM ACOX1 CAMKMT FBXL14 RIOX2 PSME4 DLL3 MCM3 WASHC4 HEYL LOC643770 CDC23
FAHD2B PARL ATMIN RAB38 BPIFB1 PIGG POLR2A ALDH9A1 OR56A3 LOC407835 GPN2 PEX11B ASF1A CC2D1A C1R DARS2 NOSIP ARHGAP33 HIGD1A PRKCH JMJD1C FNDC4 COX17 SAP30BP RAD51C
MYB PCSK1 DEFA10P BYSL EFNB2 KCNT1 ELAVL1 FCF1 DGKE NKX2-1 LOC100507577 DUS3L MBTPS2 APPL1 PSMA6 BCAM FXR2 SIAH1 AKR1A1 MAST3 KAZN IFI35 SMIM26 HCFC2 CD47
JUND DUT DZIP1 NHLRC2 ROR2 LBR POLR1E PILRB NHSL2 DUSP2 CENPB AGA SLAMF6 YJU2B MRGPRE PCNX3 MIR345 RPL30 PSMA5 FLJ41941 ACTL6B CHRNA2 KLC2 MIR3650 MPHOSPH10
REC8 RTN4RL1 MIR4761 MOB1B RHCE SDK2 NGDN MED9 MIR3678 PARS2 RBM7 C2orf81 OBSL1 VSIR RANGAP1 CACTIN ANKRD33 GKAP1 ABCG2 MIR1266 E2F7 ADIPOR2 CCDC186 BCL2L2 FLRT1
MSANTD3 MEF2B ELMO1 COX7A2L BRD3 CHCHD6 CERS6 DICER1 SHROOM1 ADAMTS9 FKBP7 LAG3 JUN HSDL1 HOXA1 PRDM10-DT MIR4779 FOXD2 EMILIN3 MIR4795 BBS1 CSRP1 FAF2 IGHMBP2 MIR133A2
SLC13A3 SLC60A1 GMPR2 ABCB11 C19orf73 MIR548B ID3 PTMA PLEKHH2 HDHD5-AS1 OTP PTPRJ CCDC116 MED21 LOC100506023 ARL9 FZD3 PTAFR PRPF38A LURAP1 CCDC34 C1QTNF2 POLR3H AGO4 PPP2R1B
LOC285000 GAL3ST4 PCYT2 GRAMD2A SANBR MKI67 DOCK7 SDSL TSLIG3C CD40 PLOD3 SDC2 MIR3648-1 CD160 ACP4 DNAAF6 CLDN12 ANGPTL1 RBM22 PCBP1 KRTAP12-2 CRYAA CTNS LOC654342 RTKN2
RNF10 CYP39A1 KTI12 SESN3 CHST11 HTR2C FLVCR1-DT ADCY5 LOC100294362 RRN3P3 ANKRD49 KIF26A ORMDL3 IKZF4 DES ATP2B4 HAPLN3 PHF6 PRR11 LRP5 DHX35 PSPN NIT2 PSMC6 ALDH3B1
DSCC1 ABCD3 MARK2 IQSEC1 LDAH MITF HS3ST3A1 NKX3-1 LHX9 LOC283856 LINC00114 PLEKHA4 RPL36A-HNRNPH2 ADAM5 C11ORF48 MIR190A IGSF3 ARL5B EPHA10 DHPS NLRP1 ANAPC1 MRPL53 IDE LOC100288748
BZW1 PRKAG1 CKAP2L LOC284950 GNB4 CPNE8 RRP15 MIR329-2 NEDD8 DNAJC13 NEUROD2 TMEM94 EDF1 GBP4 RCAN1 RBM8A ACTC1 KMT2D KRT10 DPF3 DHX38 PPP4R1L PHKB SHTN1 CEP83
FBXW7 MIR497 SCN4B ABHD17C PCID2 FLYWCH2 CREB3 RPPH1 MREG NUDT6 CTPS1 LRWD1 FBXO7 POM121L2 CPAP KCNC3 CPN2 MTA3 LSMEM1 HNRNPA1L2 RNASEH2B SERPINC1 MICU2 PABPC1L KLK1
CHFR CLK4 CLN6 ANGPTL7 GJC1 CFAP97 CDPF1 MAIP1 CEP43 NRN1 FHIP2A PRDM4 MALT1 TSLIG3A CCDC117 CYB5R4 MTX3 PPWD1 KLHL2 NAB1 DNAJA2 CNOT11 IFIH1 MFSD1 CAMK4
C2orf76 MIR3199-1 PDIA5 PIP4K2A DHH BCAS2 SHISA5 POMT1 HRK SEL1L3 LSM10 MIR190B CCM2 BCAS3 ENTPD8 FGF11 H2AC21 CNST NUDT9 OGT MOB4 MIR183 STMP1 GLMN IPO7
NBAS HMGN4 CYP11B2 ABHD14A FN1 LANCL1 LRRC8C-DT MIR4488 TMEM266 EIF4EBP1 SAMD4B MNMIP1 NDUFB6 HSPB1 AHI1 FAM204A GPHA2 LOC100129924 APOC4-APOC2 CENPM SH2D1B GSTK1 GRHPR DRAM1 MIR760
COG6 HYKK PIN4 ADAM22 E2F2 TMEM121B ADAMTS2 MASP2 RPL26L1 OSGIN1 CPSF6 GRIPAP1 NEXN POLR2I NBR1 MIR3687-1 SFRP4 CAPN13 KATNB1 DNASE1L2 EMID1 RERE LRRC75A NMD3 NMNAT2
MYO10 C11orf24 PTPRH PNMA8A FANCB MIR4672 SCGB1C1 BBX AKR1E2 MIR600HG LPIN3 HSF4 DONSON NPFFR1 IKZF1 OXA1L RFC3 SAMSN1 HIKESHI GALNS PITX1 KIAA0513 BEAN1 INSM2 MIR323B
MTRNR2L1 GABARAPL1 EEIG1 PSD4 EDC4 LOC100506801 LOC100132891 CDKL3 DUSP13B GNAZ AHSA1 RB1 GPR19 BCL2A1 HOOK3 LLGL1 CNTN5 DHDH FLJ36000 GRN SH3BGRL2 NCR2 DR1 MIR590 RIOX1
RAPGEF3 MSH2 TASOR SAXO1 GIGYF2 ARMCX5-GPRASP2 PLXNB1 ANXA4 ELOVL7 PHLDA2 NISCH CMAS ADGRD1 LCP1 NR5A1 ACADSB KRT79 LGI2 MIR139 CDK13 CCDC28B PIK3CD RAB11FIP1 MIR4663 IBTK
NLRP2 BAZ1A MATN2 SHQ1 CYP1A1 OR51T1 GGPS1 CYTH3 CYB5D2 ATP5MF KCTD11 GMCL1 GIMAP5 NUDT13 NYAP1 NEFM KDM4A CCDC88A ATP5MG CYP1B1 ATP2A3 BUB1B E2F6 MTG2 EFNB3
KIAA0586 EPS15L1 HMOX2 CKM CHCHD5 BPTF GPHRA AGBL5 SH3GL3 CYB5R5 JARID2 LINC00158 RNF6 GLI3 CYP1A2 PGP ITM2A CDKN2C PTEN SAMD12 FBRSL1 ATP6V0C KIAA0753 NR2C2AP PICALM
MGAT1 RBFOX2 MIR4492 RALGAPA1 AP3B2 FTSJ1 CBX1 BBOX1 HOXB6 GCNT2 RFX3 LYRM2 BARHL1 PAOX HARS2 JKAMP AHNAK2 ADI1 NEDD4L IP6K3 GABRG3 CARNMT1 NAPG MIR3124 JPT1
HOXC5 GEMIN8P4 MORC2 DGCR5 ITGAX ORAI1 DTNB LOC100131496 EZH1 FCGRT CSRNP1 NR1H3 ADRB2 NIPAL1 PTPN2 CADPS2 OIT3 EFR3B FUNDC2 NECTIN2 PDHX ALKAL1 PPP1R26 P2RX2 FOXA2
RND3 KHDRBS1 BICD1 GDPD3 CERS5 PAN3 HTATIP2 CNTFR RILPL2 PSMD4 PDP1 LRCH3 PXT1 RNGTT MIR1913 ANKRD17 TLCD3A CCRL2 DTNBP1 MIR1207 KRT3 EDEM1 KCNS3 RRM2 RNF103
C19orf47 LSP1 MIR153-2 RPSA2 LEPR CCDC24 BIRC3 CNPPD1 MIR4687 CEP89 MMAB MYO1G SDR39U1 SDC4 LUZP1 FOXN2 CREBBP ALDH18A1 AP1B1P1 CRLS1 MIR181C ADRA2A PCDHGC4 KCTD17 PRORP
CTNNBL1 MTHFD1L RPA2 PPP6R1 CCR9 PAFAH1B3 LOC643542 MAP2K3 REX1BD AIM2 MBD3 MAP2K4 BAALC DHDDS FKTN MYL6B EFHC2 CRNDE DLEU7 SLC17A1 NDUFS1 CXCR5 NUP35 MAPK1IP1L CRMA
RAD51B RNF220 RNF157 PPM1H PIGB CBY1 ATP6V0A1 FAR1 ALKAL2 PRKN CDK18 ATP5F1B MIR4738 CST3 AFG1L ATP2A1 SCAMP2 CELSR1 CKLF LOC100506314 MIR4503 GSC PSPH ELK3 OSM
LINC01548 MIR2278 LOC150776 LZIC LRRC42 ADAP1 PPOX LATS1 HPDL ARHGEF10L EIF4G1 ASB6 BHLHE22 AKT2 EXO5 HEXB ARPP19 POFUT3 HSPA4L PHKA2 NACC1 ABHD17B SEC23A MOS GDI1
RNF167 LTV1 GOLGA1 MIR4642 ATF5 BAMBI SLC16A6 EMC3 FOXJ2 ARID3A CHPT1 CD300LF RPS25 LINC01550 HOXC13 MEGF8 MTFR1L RAF1 AFF1 LOC100533997 PPM1E RPL4 ALDOC ITGB1 SEC14L2
